# MYF5

Organism: Homo sapiens
Source: Harmonizome dataset JASPAR Predicted Human Transcription Factor Targets 2025
Set type: transcription factor
Association: target gene-transcription factor associations predicted using known transcription factor binding site motifs
Measurement: association by computational motif search

myogenic factor 5.  (NCBI Entrez Gene Database, 4617)

Genes (2500):
CSF2RA, KRTAP5-7, GRK1, H4C15, KRTAP4-11, KRTAP4-6, H3C7, KRTAP4-3, KRTAP4-12, KRTAP5-2, KRTAP5-4, KRTAP4-1, EPS8L2, KRTAP4-4, TBC1D3G, DUT-AS1, KRTAP16-1, KRTAP4-5, KRTAP4-2, PADI6, KRTAP4-8, PTBP1, KRTAP1-5, H2BC4, MSANTD1,
VDR, CYB5A, LINC02893, KRTAP5-1, SLC39A13-AS1, KRTAP5-11, KRTAP10-11, CRYZ, TAF11L7, GALP, H2AC11, BUB1B-PAK6, CCDC166, ARTN, SDF4, ZBP1, PDE4C, SLC1A6, TLR9, VWF, TRAPPC2L, ANXA8L1, DRD5, ANO9, QTGAL,
TYW3, CABP4, LILRA6, TBC1D3I, ZP4, USP5, PICK1, FXYD2, RERE, STAT5A, BTBD17, SPINK9, PXDNL, DBH, TOR4A, C1QA, KRTAP1-3, PLCG2, ALPP, KRTAP1-1, ARID3A, RNF186, ANKRD37, SCGB1C2, CCNDBP1,
TRIM6-TRIM34, DDTL, LCE3A, FMO4, SFTPB, ERLN, SLC6A4, ZBTB47, SRMS, RNF144B, DMD, FHL2, H3C13, NANOS3, MPC1L, PGAP1, SCYGR3, CD248, SLCO1A2, KCNG2, CTRB1, GABRR1, CELA3A, KRTAP13-2, CLCNKA,
THEM5, SARDH, GPR15LG, MAN2C1, RAP1GAP, EGFL7, SEC14L3, DLGAP3, PDHX, KRTAP17-1, MOGAT2, RNF14, TBC1D3K, TBC1D3E, RGPD1, SLC22A2, ZDHHC11B, SLC4A3, KRT80, LRFN4, RNF113A, TMED7-TICAM2, SERPINA9, KCNG4, SLF2,
AURKAIP1, RIMBP3, SHD, ARL6IP4, IL12B, TMEM51, ADORA3, CCDC141, TAF11L9, TAF11L10, PROC, TACR1, SLC25A34, FKBP5, HSH2D, RIMBP3C, PCDHA6, CAPN10, KCNK18, GCNT3, LRTM1, VTA1, GSTT2, LDLRAD1, SPAG8,
MPG, KRTAP1-4, PRELID2, DMPK, ELOA2, GPR152, SPNS1, CBFA2T3, ENTHD1, MAL2, SLC11A2, CH25H, CHGA, PRDM11, FGF1, HS3ST5, DDO, PEDS1, KRT15, NEXMIF, PDE8B, MIDEAS, GJB7, METAP1, DENND3,
PNPLA7, TBC1D3L, HMGCS2, NDST4, GPA33, CRTAC1, EPX, CUZD1, IL2RB, CHRNA2, IRF7, MBL2, LIMK2, TEX38, UBL4A, TAS1R3, LRRC37A3, HNF1A, CNRIP1, SNX19, PSD3, ZNF567, MXI1, CHODL, FFAR3,
WT1, CPNE1, LY86, MX2, DGCR6L, MS4A10, SFTPA1, CRY2, OPLAH, ARL11, KRTAP11-1, CD7, CCL17, NAALADL1, CLEC4D, TTC24, PYDC1, CHURC1-FNTB, KRTAP10-1, SEPSECS, GOLGA6D, GOLGA6B, RNF138, FABP6, PM20D2,
GGACT, AK1, B4GAT1, HYPK, SAA2, LRRC26, PCNX4, MAGED4, MPZ, UROD, AGAP5, LDHD, ATP8A1, LDHAL6A, GPR25, GUCA1ANB-GUCA1A, RPL36AL, SERINC4, SLC24A4, VSTM1, NTMT1, ADM5, CLPS, POLK, FBN1,
MMP26, CEP295NL, ARHGAP45, OR7G1, EDN3, LLGL1, LOC107985101, ZBED1, DHRSX, SOHLH1, ASMT, USF1, NDUFA1, CNKSR3, FTSJ3, ADPGK, KCTD2, ZDHHC24, CRB3, STOML1, PML, PAPLN, PERM1, F8A3, LYZL6,
SCYGR1, KPNA7, PVALB, DMAP1, AKR1C1, CCDC89, ADRB3, OR6J1, PRSS53, KRTAP12-2, WDR97, GREP1, ADIRF, SOX4, CNPY1, ADAMTS13, HLA-DQB2, CLEC12B, RGS8, TAF11L8, PRAP1, ATP6V0B, PTGDR2, POU2AF1, LRRC74B,
MAFB, CD164L2, OR6T1, SEC16B, TANK, MYO7A, SLURP2, TNFRSF18, CTRB2, PPAN-P2RY11, FAM47E-STBD1, VSIR, GPRC5C, FOLR2, PKD2L1, HOOK2, RBAK-RBAKDN, PITX3, MRPL41, SCIMP, ZNF138, BRME1, AGA-DT, SDR42E1, BPNT1,
OLIG3, GOLGA8Q, GOLGA8N, ADRA1A, DOK7, LRRC14B, MUSTN1, CDKN2AIP, ADGRG1, SACK1A, LMBRD2, DHX34, NANOS1, ACOT9, PADI1, HECTD3, IQSEC2, IPO5, MINDY4, OR10T2, OBSL1, IP6K2, OAT, IFT70A, IFT70B,
CCDC169-SOHLH2, FCRLB, ANXA2R, ITGB1BP2, CD163L1, KIFC3, FZD4, LRRC47, MYOC, STAC3, TNRC6A, GJB4, PTCRA, GAL3ST1, C1QTNF4, TSPAN32, EDDM3B, CYP3A7-CYP3A51P, EPOR, FBXL15, SYSRN, CCDC154, FAM180B, FAM47A, SULT2B1,
CD99, FAM209A, ZNF621, NPSR1, LRFN3, KRT33A, SDCBP2, SLC22A6, BRICD5, GRK7, LVRN, SYT12, SLC6A7, TPSG1, BATF2, PLCXD1, SSUH2, GUCA2B, UPK3BL1, RPS21-DT, EFNA3, NPPA, TNNI3, SULT1C4, ACOT2,
PDPK1, FOXN1, SCPEP1, OR11L1, GOLGA8R, GOLGA8O, SLC7A11, ASMTL, ALDH1A3, VTCN1, PRPF6, SMTNL2, RORA, NLRP5, CLYBL, GOLGA6L10, SLC46A3, ATP6V1B1, PDZD2, SLC25A47, ITLN2, C1QTNF1, NDUFAF1, GDNF, SPDYE8,
TBC1D10C, TUBA3C, CCDC9B, PLA2G15, TBCC, LZTS1, SPON2, POLR1D, NAA30, PPP1R3C, NTNG2, DDX28, CHTF18, CYP4B1, GATM, AFG2B, KIF7, NPY1R, CIMAP1D, UGT1A5, SLC18A2, TAF10, ZNF782, RCCD1, PLPP7,
MT1HL1, SMOX, GOLGA6C, ARMCX5-GPRASP2, ZG16, GSDMB, SERINC3, RASSF3, ALPG, TMEM270, UGT1A1, MYLK2, IL17REL, SLC25A18, BCL11B, SCYGR7, MOCOS, HIPK1, THPO, D2HGDH, ZNF70, GOLT1A, KCTD4, LMTK2, ATPAF1,
B3GALT2, HMGN2, FAM187A, SLC38A1, MMACHC, CDKL5, FCRL5, FAM240A, IER5L, SYT14, PSG6, PIP4K2A, ONECUT2, KIAA0408, ALOX12B, SNX33, DMTF1, KRTAP13-1, ANGPTL8, SLC61A1, CENPS-CORT, TMEM81, SLAMF9, STAMBPL1, ABHD14A,
ATP6V0C, TRIB3, KRTAP23-1, SPAG16, TRIM25, RIDA, SLN, PPP1R1B, TNFRSF10C, SVIP, HSP90B1, ARSG, KRTAP10-4, RNF166, CTU2, KRTAP10-2, PGAM4, KLK11, ZNF692, AP4S1, ITM2C, TRIM49D2, NLRP7, ENPEP, SFT2D3,
DHX58, KRTAP5-3, MZB1, LCE1A, WNT10A, LGALS7B, CHID1, AGAP9, SLIT3, AGPAT2, OR10H1, ORC4, IQCN, ZNF835, MSLN, PVALEF, TNIP1, KRT84, PES1, SUV39H1, TACR3, RAB7B, COLEC12, NUDT19, SLC22A12,
SH2B2, DNAH1, ANKRD13A, SMARCB1, SPHK1, MEIG1, NR4A3, SMC6, ABTB2, CERCAM, RIPK2, YPEL5, RAMP1, MYG1, PABPN1L, ZNF74, ICE1, B4GALT7, TADA2B, KLK1, HID1, KLC3, HEATR9, MTNR1B, DYNC1H1,
OGG1, STK4, CEP164, SRY, TPGS1, GALNT18, SNX20, ABCA5, GSTT2B, AEBP2, SLFN12, SSTR2, HSPB9, HEATR4, SFTPA2, UNC13D, GLI4, TMEM256, SEMG1, SACS, TMEM117, MOCS2, TBC1D3, TBC1D3B, KLHL36,
MACROD1, GADD45GIP1, EIF4EBP3, SBF1, MTM1, OR2B8, LEFTY2, KRT31, HOOK3, TRIM10, ACTN3, ZNF90, RSAD2, ALK, RAB3IL1, CD79B, CCDC134, UBA7, OR2C1, LRRN4CL, PRR20E, ELANE, RNF113B, SYCE1, CCDC27,
DNPEP, SGIP1, RPL3L, DEFA6, P2RX5, KRTAP12-1, HIBCH, ATE1, GALNS, VDAC2, TBKBP1, LIPG, UBE2L3, UBQLN3, TRPV3, PROP1, UXT, ALPK1, GMEB2, FBXO42, SZRD1, BCAS3, KCNAB1, SPACDR, FARP1,
DNER, RHOU, UTP15, EPN3, KRT76, LILRA5, ARHGAP25, BANK1, GRM7, NABP1, FOCAD, MYL10, PHETA1, BCAR1, PHF10, OR52K1, ISM1, SLC22A15, GALK1, GNGT2, DDX24, IFI27L1, NOL6, BOC, ZNF66,
GAN, YWHAQ, CFAP107, SCT, PDZRN3, SLA2, RNF225, THSD8, ZCCHC24, FAHD2A, VNN2, CPA6, KRT33B, DCDC2B, RAB4A-AS1, MAGEH1, MASP2, NT5C2, MMP12, PLXND1, LGALS9, CFAP47, AKR1D1, SLC6A12, MED14,
PHYHD1, KRT34, PNRC2, PRSS50, KLKB1, LRRTM4, UBE2M, TMCO5A, CC2D1A, SSC4D, CCL11, EXOC3L1, CCDC200, DUSP12, GNPDA1, USP48, GK2, CD160, UBL5, GMCL2, CATIP, CELA3B, SPDYC, ACSBG1, DCD,
CHRNB4, GRAP, FANCC, RAMACL, GOLGA6L4, CLIC1, LHFPL3, CTNS, ACY1, SOX15, PRR15, NSUN5, PPM1N, TEX44, OR5J2, GCC2, WFDC8, SYNM, STAM, STAM2, IFT43, VCX3B, RPL15, POLR1A, KCNS2,
SLC22A25, MRLN, SCNN1A, MYO1E, ZSCAN25, NRIP2, TLDC2, WNT5A, AGXT, RNF4, GOLGA8K, PCYOX1L, TAGLN3, CCDC33, LAPTM5, GLYATL1, ZZEF1, CYB5D2, EPB41L1, KRT39, CLEC14A, ANKRD36, ACSS1, PSD4, RABAC1,
STK39, CAPN11, ZNF672, RBM4, DNAH2, CYP4A22, PRAMEF18, CAPZA1, LRR1, BSPRY, CTDSP1, BIRC7, WFIKKN1, PCP4L1, FASLG, TGM6, AKR1B10, HYAL3, NAA80, CALY, SSR1, SLC23A3, ANKRD55, SEZ6L2, EPS8L3,
ANKRD65, CENPVL2, ATL3, KIAA2013, PRLH, ADAR, KBTBD7, ZNF571, SPEG, CD80, CD48, GNGT1, KLHL38, METTL4, NDC80, FNDC11, SLC38A6, TRMT5, APOC1, ERC2, TTLL10, DIPK2B, MOGAT1, RTN4R, CHST1,
TMEM132E, COL22A1, SH3BP5, LRRC30, RASL11B, TLCD1, PICALM, MVP, CALML6, KLHL31, FTHL17, MIA3, RAX2, ZNF485, FLT3LG, RNF223, GAREM1, LAYN, LTB, VILL, FAM110A, FCAMR, C5AR2, GPR148, GNG13,
NOL12, PRAMEF26, PRKCB, ZNF514, TAC4, ZNF2, CDHR4, GJD3, NFE2, USP2, MYH3, ERCC6, SYMPK, RNASE3, SLC22A11, STX7, KBTBD3, CST11, ST6GALNAC6, GPR142, GPHRA, SLC52A3, GFRA4, PARP9, LRIT2,
KRTAP13-4, ATG7, NPRL2, GARIN6, LMBR1L, TNFSF10, MPP7, B4GALNT4, IL17RB, MROH5, MTPAP, RPS6KA2, ANGPTL2, CAMK2B, TMEM80, TBC1D8B, RTN2, MRPL33, SNRPD2, RAB43, SCARB1, GNAI2, SUMF2, TRPC4AP, VSIG10L,
KRTAP21-2, PPP4R4, HS6ST3, USP14, PDE1A, TMEM205, TAF11L2, PBK, KIF18B, PI15, CDK10, GOLGA8J, DEFB135, SELENOP, OR1N1, PHF8, GOLGA8T, RHEBL1, TAAR5, PIRT, ZNF737, CENPX, CLPSL1, GRAPL, PLPP6,
CALR, SPRR1B, KRTAP27-1, SMIM40, SPG11, USP51, CIMIP2A, LRP11, KCNK16, NPY2R, NSMCE4A, TMEM109, APOBEC4, OR10A2, AVIL, ESYT3, DNMBP, ANKMY1, MPP2, PIPOX, TSPAN33, ST8SIA2, HBS1L, TAS1R1, TMEM97,
MDFI, CLDN19, SCYGR5, NAA25, DNM1, DMRT1, SPATA22, RAD51D, POLL, PPP1R3B, ZNF324B, GRM5, PKM, NBEA, ERP27, RTKN2, FA2H, LRPAP1, TREML2, NAT8, ZBTB6, S100A11, AIPL1, ST18, CYP2W1,
KCNK7, MAD2L1, KIF1A, MMRN2, LYPD2, GPR179, DHRS2, SSBP4, UNC13C, CD37, SPDYE2B, ADAMTS18, KBTBD6, CHRNA5, RILPL2, TSTD1, NARS2, TALDO1, LIN9, F7, STARD8, GGT5, PUF60, TMEM221, ATP1A4,
PFKFB1, LSM14A, DUS2, TRAF6, TIFA, COL4A6, SLC2A4RG, ZAP70, DSCC1, HHATL, PYM1, ERO1B, LPIN1, SLC12A6, P2RY4, PTPN5, NHERF2, RNF224, SPACA9, DEFB104B, CHRAC1, KRTAP10-3, HCCS, RPL32, XKR6,
APOBR, PLCB2, SMTNL1, IL27RA, IFNL3, GRIK4, ZNF658, SSTR4, MUSK, PRSS8, THSD7A, KLHDC9, APOBEC3F, REM1, FAM124B, SEMA3B, MICALL2, TINAG, CYP4F3, PIKFYVE, OR2S2, CSP2, LIME1, CBARP, ACSF2,
SLC9A7, IKBKE, ZMYND10, NLRX1, GTPBP4, GPR42, DOP1A, NOLC1, RNF185, NUDT7, RNF133, CPLX3, INAVA, HSPB2, CLPTM1L, TOGARAM2, NCBP2AS2, ADGRA2, PARP10, PHLDB3, CNOT4, IRF9, FLNA, H1-3, KLHL30,
PCK1, ETS1, COPZ1, HTRA2, TGFBRAP1, NDUFB7, DOC2A, CST4, CEP89, SLC6A20, PREX2, TIFAB, MTX3, THBS4, CACNG3, FSIP2, GOLGA6L9, TOMM7, PTPN6, ZNF431, CD1C, MAP2K3, SLC39A11, LAPTM4B, ARMC5,
SBDS, PDIA2, IAH1, NOL9, AMZ1, EIF3C, KCNN4, PLCD4, CHMP4B, CLPP, GPR52, RITA1, MAB21L3, MPZL3, ARHGAP44, SLC6A1, ZNF107, MIPEP, IL17RA, CPAMD8, SYDE2, KCTD17, FLII, CCDC28B, IGSF10,
TNFAIP2, GOLGA6L6, GOLGA6L1, GOLGA6L24, GOLGA6L26, UGP2, ETF1, ZNF345, GLG1, POLGARF, ZNF75D, ZNF449, HRNR, PSMG1, PRMT5, CTXN3, OR10Z1, FAM90A1, CERS1, TRHR, DACH1, FECH, HTR1F, DMXL2, CCDC163,
OLFM3, NSD2, ANKRD44, NOA1, POLR2B, RCVRN, MYLIP, DERL3, GPRASP2, ADGRG5, PNKD, TREH, CIDEC, TRIM7, ZNF34, LRRC10B, TINAGL1, NDUFS2, CDH17, PECR, EFR3B, CHRNB1, ACADL, CHDH, PRR23C,
SMIM22, SEPTIN12, TMEM248, VPS11, TSPO2, MLIP, SLC39A13, CPED1, FAM13A, SLC36A3, BDNF, EDA, NEK11, SPPL2C, DCUN1D5, CCDC112, SOAT2, CSTL1, RNF151, TAOK2, LRRTM3, EXOSC4, ZSCAN16, CEMP1, SERPINA12,
H2BW2, SPRR2B, COA3, NECTIN4, GYPE, AKIP1, DENND2B, PPCDC, ZNF346, UIMC1, CLEC18C, INSL5, GOLGA6A, MTA1, SYNGR3, TMEM71, ACAP1, GHDC, MCRIP2, SUSD2, TMEM129, KLHL1, CA9, KRTAP5-10, NDUFAB1,
ZNF439, TMEM169, CORIN, CLSTN1, RDX, POM121C, CRB2, NPIPA6, ANAPC2, DUSP28, ZNF101, SSU72L1, CDCA3, PGF, TAF5L, MARCHF4, SH2D3C, MS4A15, ST3GAL3, IQCF5, OR7A10, TREM1, KRTAP10-8, KRTAP9-9, STBD1,
LRRC8C, PRXL2B, ABLIM1, GRAMD4, TSPAN16, SP7, RBMY1D, DPEP1, TMEM120B, DNAJC1, PROM2, FAM89B, AMY1C, STYXL2, PNO1, ATAT1, KRTAP19-7, FCGR2C, PEX12, AOC3, MIS12, HERPUD1, RSPH9, KRTAP20-3, AMY1A,
KRTAP29-1, RNF13, CUEDC1, DNAAF3, RSPO1, IL2RG, PUDP, KCNF1, GOLPH3L, LIFR, RNF25, TRRAP, LY6G5C, PCBD2, OOSP4A, MLXIPL, TCN2, CST2, MAB21L4, TARS3, SH3TC1, KRTAP24-1, XIRP1, IL18BP, LILRB5,
SLC6A16, F8A1, F8A2, BRDT, EVC2, TMEM74B, SASH3, TCIRG1, KRTAP13-3, FOXJ2, RNF10, ALG1L2, MEA1, SLC10A5, WDR3, SELPLG, IGLL1, KMT5C, H2AC6, SLC48A1, SLC2A7, PDLIM2, SULF2, ATP13A3, SMOC1,
UCN, NRTN, MYRIP, AQP3, CTAGE8, CRIPTO3, PLEKHG4B, GOLGA6L7, TGM5, INHBC, AKAP6, POLR2D, GBP1, AEN, GABRA3, ZCCHC10, INPPL1, OR4X1, CLEC4M, DNAJC18, BPIFA2, CKMT2, BLVRB, MYMK, AZIN2,
VASH2, HSFX1, PDGFRB, TUBA3E, HSD3B7, RAPSN, STXBP5, SMIM13, SEMG2, PLAAT2, KRT4, ANKRA2, MED4, ZBTB25, MAGEL2, PTH1R, PXDN, ACYP1, LEAP2, CIB4, ANKRD35, FARSA, COLEC11, AOC2, SLC4A1,
PAX9, PIGM, CKM, KCNE4, KRT74, TUBAL3, RALGPS1, BTG1, NEURL1B, ARL6IP5, TAGLN, ZDHHC14, RAB6A, CLDND2, LHFPL5, SMTN, PVRIG, ZNF772, NOL3, SSC5D, POMK, NUDT15, SUCLA2, PSMD9, CACNG5,
CHRNG, IFI27, GOLGA8M, CYP24A1, RAB33A, ITIH3, WIPF2, APOBEC3B, BBS5, PARL, PRR18, BTNL9, CYB561D1, POLR2J3, SYNRG, RAB33B, TEKT5, LCA5, CYP2C8, PRTN3, PAEP, SPSB1, DMGDH, LIN7B, ORMDL3,
CDK5R1, TEK, MRPS14, PHAF1, HTR3C, GML, NAE1, PRKAA2, TMEM100, SLC47A2, KDM4C, ADO, MRGPRF, MYADML2, TUBB, FAM151A, CXCL17, FUT6, TTLL8, GINS2, SPMIP7, CAV3, OR10S1, ZNF79, PPM1F,
LIMD2, TPST1, TRIM75, CHRND, ACER1, SLC14A1, CABP5, OOSP1, RPF1, LY96, LRGUK, ERMN, ACY3, ZNF804B, CTPS1, AMER1, KRT5, CRPPA, PLA2G4F, MPRIP, ABHD14B, MINDY3, CAMK4, CMTM7, WBP2,
CCL4, OR9A4, TYW1, MAGEB17, RBBP8NL, NLRP2B, BPI, SGCA, AHSG, HERPUD2, TTF2, ANXA5, MSGN1, SEMA3E, CD63, SOX10, UQCC2, STXBP1, NIBAN2, PCSK7, NCAPG, SLC35D3, DYDC2, COL4A1, RNF228,
P4HA2, LILRA4, STRIT1, TMEM40, FBXO40, PRAM1, CREB3L1, DHRS7B, MARCHF5, PYCR1, VIL1, TFF2, ASB9, ASB14, PIGH, LINC02762, LMNTD2, SPEGNB, ECI1, TMEM82, ZNF821, ADGRE5, ACSM2B, OR6K2, DCANP1,
LTA, ENPP4, MUC2, ALDOB, GOLGA2, ZNF154, FREM1, RFX2, PTPN23, MMP28, CERT1, GPR135, RAB18, PPP2CA, ATP10D, TLK1, RTN4, TNFRSF1A, RBP3, EPB42, ARFIP1, AMDHD1, PLA2G2F, FBLIM1, CLEC1A,
CCL19, SP8, CAMK2A, TCERG1L, F13A1, SNRPN, ANO7, AKR7A3, BTBD2, VWA5B1, CARS1, GPR39, OPCML, JMJD8, MPO, KLHDC3, ATRIP, PUS10, GLRX, ACACB, BEST4, MXD3, M6PR, THY1, CD209,
STMN4, AQP2, CDRT15L2, SPO11, SMIM31, ANTXRL, PCARE, NAV3, BOLA2B, APPL1, ADGRG6, CENPVL3, CFAP298, CFAP298-TCP10L, CAVIN3, GPR17, SPTBN5, KRTAP4-9, PTK6, EIF4G2, NOL10, LRRC8B, IQGAP2, OOSP4B, POU2F3,
DIRAS3, SMPX, ITGA8, SPATA17, SH3BP1, SND1, APEX2, MMP9, PAG1, CFAP157, PTX4, PRKCSH, AK8, TCEAL6, ETV4, LHX2, CSF3, CYBRD1, OBSCN, RORC, PALM3, COMMD4, CLIC3, ECSCR, KRT86,
NPPC, FNDC5, PEDS1-UBE2V1, PANX3, TENM2, B3GNT4, NKX3-2, TSPAN12, RGS9BP, ANGPTL6, UGT2B7, CLDN18, ZNG1B, IER3, SDSL, ACKR4, CACNA1A, TMDD1, DLL4, OPALIN, PTPN3, PALM2AKAP2, SMARCC1, SCGB1D1, OR10H4,
SGK3, TLR3, RANBP1, CPXM2, CSF1R, CLN8, HSPD1, RRP36, SLC26A6, FAM25G, NKX6-3, CCT5, ARHGAP9, ATPSCKMT, DND1, PHLDB1, CPA4, APOL2, SLC9B2, TRNT1, GP1BB, DCTN5, PALB2, ABHD16B, CTSK,
CYB561D2, EIF4A2, TRIM32, KCNJ3, PALMD, ETFRF1, ADGRL2, LGALS9C, PARP15, GPR6, TPD52L3, ACP3, STARD6, ZRSR2, ATXN7L2, GLB1L3, OR10H2, ZNG1A, DNAI7, EBNA1BP2, SHPK, ZNF136, EHD2, PLEKHG7, NUDT17,
H2BC1, PLD4, PAM16, PCDHGA6, TNFRSF17, LRRC32, ADH7, CLSPN, ZNF654, TRARG1, SLC41A2, METAP2, DUXB, TAF11L14, SELENOV, CLDN15, BTNL3, ZNF282, OR4Q3, RNF214, PABIR3, PRSS23, GDI2, TNXB, FBXL12,
CBLIF, TAF11L6, TAF11L3, TAF11L4, GABARAP, KRTAP9-1, RAB26, CTRL, TMEM52B, EIF6, NLGN4Y, TRIM27, HIP1R, RUFY1, CSDC2, PCDHB16, TNPO1, INF2, FBF1, CAPN9, EFCAB8, SLCO3A1, EDEM2, PLXNA1, IGSF1,
SCP2D1, PPOX, GUF1, FERMT1, APOL5, DMRTA1, RFX6, TOLLIP, MFAP5, PPARA, GLT6D1, CARD16, EID2B, NOTCH4, TRPS1, CLDN11, SCO2, DOK3, SLC9A5, DRC4, CACNG1, DEFB124, ARGLU1, ZNF490, PNLDC1,
ACP5, LCE1D, PLEKHN1, GNAI1, SARM1, KRT81, AGK, POLG2, CST8, GALM, TNFSF18, DENND4A, SIRT7, TRIM38, PDCD11, ATP5MK, LITAFD, NCAN, ARRDC4, RBM28, EMILIN3, PRKAR1A, VCL, RETREG1, B4GALT2,
PCDH10, ZBED8, TFR2, LMAN1, PCDHB1, GPR50, GAB2, ZMAT3, SRP9, TMEM52, DYSF, TSLIG3A, TBX3, SLC6A14, TAPBPL, BAZ2A, HTR3A, DIDO1, GRAMD1C, H6PD, ELF5, SPDYE3, POC1B-GALNT4, KDM6B, CYP17A1,
HOXB7, CACNA2D4, SLC4A10, BDH1, SNAP91, C1QBP, HVCN1, DHRS7C, ADCY8, OGFR, SYNC, TMEM131L, MTX1, HDHD5, SLC5A7, CNTRL, C1QTNF8, LDAH, EIF3G, CAMKK2, FIGLA, PIK3R5, SYVN1, S100A2, GSG1L,
DNAJB1, KCNJ5, SRRD, RGPD8, HPS4, ANAPC10, BRWD3, VMA21, THRA, GKN1, RSPO2, RER1, NR4A1, LCN2, GSX2, SRL, CASP12, KRTCAP2, SUCLG1, MYO16, MIA, KRT85, PSME4, ARPC5L, RPL35,
ECM2, HADHA, HEXD, LMAN2, ADAD2, DPP6, COASY, RARRES2, APOBEC1, SHARPIN, TIRAP, DCSTAMP, POMGNT1, NACA2, SPART, OCSTAMP, PRKCH, ZPR1, THRSP, SSR4, TRIM3, RNASE13, FAM20C, YTHDF2, XRCC2,
POLD4, DDN, ZNF565, LOC100996750, TMTC1, WFIKKN2, CECR2, KYAT1, CD244, GPCPD1, ZNF678, UCP2, ARHGEF28, RARS2, ORC3, CNIH3, MCFD2, SLC4A11, SYNJ2, EVA1A, SYT8, HUS1B, FCRL6, SLC39A10, CIAO3,
CDK20, RAB3C, F5, EIF4E1B, SNCB, ALDH3B1, ENPP2, PEX19, ZNF395, MYBPH, RSKR, ADGRV1, RPS29, PRAMEF19, AKR1B1, IGFN1, LCK, TBC1D2, CALML3, MYEF2, SPRTN, MMAB, CAAP1, NAGS, DCUN1D4,
DPEP2, PRR20G, OGFRL1, KCNMB3, SCYGR4, PSG4, CPOX, ANK1, A1BG, GPS1, IL17F, TRIM62, RBM45, HTRA1, S100A8, OR4D2, NASP, S100A6, XKRX, VGLL4, CFAP61, ENO2, INSIG1, DYM, RSPH3,
PRKAR1B, CREB3L2, KRT32, CCDC69, COX6C, MORC4, FREM3, ZFPM2, KRABD2, SUSD6, B3GNT2, FER1L6, ATF7IP2, NT5DC3, HRH2, CAV2, LCE3C, MINAR2, ACER2, TSPYL5, BHLHE22, TDRD5, SELENBP1, KLRD1, TMEM101,
NADK, DENND10, LRRC10, PRR29, CNPPD1, HAUS2, LRRC57, SLC25A19, TAAR8, UGT1A3, FXYD6-FXYD2, ALLC, UGT1A4, NAPSA, DEFB123, RUFY4, TXNL1, ARFRP1, SLC43A2, DNASE1L2, REPS2, PRSS12, AADAT, RPUSD1, KNCN,
MAPK8IP3, PRR35, SMIM43, KRT17, CFAP44, PLCH2, TMEM176B, IGSF11, TEX55, CAMK2N2, IL4I1, PSMC3IP, SPDEF, USP4, ZNF727, RPS6KC1, LHB, GZMB, YIPF2, SHOC2, ADORA2A, LCN10, AZIN1, NCKAP1L, FGF7,
MUC5B, TGIF1, RDH13, AKNA, KIF20B, UCN2, PCSK6, TUSC1, CD96, CPZ, MCF2L, PPP2R3B, HYLS1, OR7C1, ERG28, UBE2Z, DLEC1, FUT9, CHST7, TNNT2, FOXD1, ZNF761, AADACL3, PI16, TACC1,
FBXO36, ACTG2, CCDC54, CRYGB, REP15, ITGAL, C1QTNF9B, NUP42, GUCY2F, PRR23E, MBD3L5, TCEAL9, NEDD4, LYZL2, FCER1A, DCBLD1, TRIM2, MOXD1, RPS6KB2, GTF2IRD2B, KCNH8, GPN1, KLHL24, STING1, IGFBP4,
OR2Z1, FCSK, OTUD1, KCNJ9, CYP3A4, SPEM1, CEACAM16, ERICH6B, GABRR2, E2F2, PLA2R1, SETD9, PRKAG3, KRT38, AQP12A, VWA7, DSCAM, ZNHIT1, GAS2L1, KCNIP2, CCDC183, SEC14L4, RINL, TNFRSF9, LY75-CD302,
ACTA1, HFM1, OR52R1, CD226, TMEM132C, PRSS58, SPIN3, ERVW-1, TUBA3D, CDR2L, MYOM1, KCNJ1, MLF1, SPIC, MOG, CTNNA2, JCAD, CCDC180, TRIM29, SLC2A8, GNB3, RRAD, AP5B1, TMEM204, BCLAF3,
RBM17, ZKSCAN2, TFRC, LRP5, SPDYE1, SPDYE2, NAA20, PNPLA5, B3GALT5, SPRYD3, FBXO9, BCAT2, KRT24, TRAFD1, LRRC58, F2RL3, PTCHD3, GOLGA8H, BNIP3L, KIT, CETP, RLN2, EXOC3L2, OR1G1, RAB6D,
TINF2, FEM1C, ZCCHC7, SMIM21, VSIG2, CARD9, APOBEC3H, AP3M1, SDF2L1, APOF, MPHOSPH10, MCEE, FAM13C, C1QTNF2, HSD3B1, KDF1, CREG1, SAMD9, FKBP10, MT1G, P3H4, MYOZ1, TLX1, BCL2L12, ANKRD2,
ATP6V1C2, PRDM4, KRTAP9-4, CFAP20, PTPMT1, ARPC2, CDKN2C, ZNF718, VARS1, CADM2, TEKTIP1, RDH5, OVOL2, PDE1C, IRF5, TMEM276, SULT1A2, HRH3, FERD3L, CNTNAP5, RABGEF1, PHTF1, UBE2Q2, ZNF709, PLEKHB1,
SFPQ, RPL29, DAND5, MELK, MRNIP, AKAP11, RCAN2, POGLUT2, LTB4R, BMP8A, MYBPC2, CIDEB, PAWR, TSPYL4, S100A10, GOLGA6L2, RGS2, GSN, SRCIN1, HSD17B10, FGG, SSTR5, NCS1, SLURP1, GDF15,
EEF1A2, SEL1L2, ITGB8, CNOT6, ASTL, ZNF443, LTBP3, IL27, MSANTD3-TMEFF1, IPO11, ZNF205, SIRT1, MCTP1, CCDC171, DHRS4L2, CLDN8, PLXNC1, SCNN1B, OR51I1, GJC3, ZNF655, PDXDC1, CACUL1, OR9G4, PKDREJ,
ADAM32, SRARP, CCDC88B, ZNF652, TLR10, FOXB1, RIIAD1, ROCK1, ABHD4, ZNF736, TIGIT, DDX41, ZNF790, DEGS1, LIPT2-AS1, RPL37A, CLTB, DIPK1B, NINJ1, BATF, SCYGR6, PIP5KL1, GRM2, DNAH17, HIVEP3,
ADAM22, NUDT4, BLOC1S6, LY9, STC1, LHFPL2, FNDC8, AK7, DEPDC1B, SNAPC5, PHYHIP, FANCD2, HDAC9, TEF, ZNF830, TOR1AIP2, YARS2, CPXCR1, UQCC3, UCMA, ITGA5, GCHFR, DISP3, USP32, GALR3,
MOGAT3, CEP170B, SMIM41, PDE5A, NOL7, LNX1, LONRF3, NEK10, NEURL2, SPOPL, LRRC23, GGT1, ZNF22, KIAA0232, PLCB4, C2CD4D, SPMIP5, MYOM3, LRIF1, XCL2, PKP2, CD74, NXPH2, OR10X1, IL15,
SHMT1, HES5, HS2ST1, SELENOF, SIAH3, PIGF, SMIM44, ACBD4, GRK6, NPY, ATP6V0D1, STK24, ZNF232, URB1, PRLHR, RDH16, GPR119, MTCL3, TMTC2, CMTM8, MYZAP, HIRA, CD5, PDCL, TMT1B,
WFS1, BARHL2, CYP51A1, CFAP73, GTF2H5, SERAC1, CCER2, NXNL1, FBXO44, AGPAT4, PSORS1C1, NBPF4, DEFB104A, MYL3, ZNF117, ERV3-1, SEMA4A, SLC16A3, ZGPAT, DLL1, ZNF185, CASP6, HNRNPCL4, KCNA3, RARB,
ALX1, IRF2-DT, ZP3, TSKU, GSTM2, IL1R1, CLCNKB, CGB1, JAG1, PDSS2, LCE3B, C1QTNF5, SCRN3, AUP1, ZNF831, MYO5C, ALG13, DSG1, HYAL2, TM4SF5, PHLDB2, UPF1, ARHGEF2, CABP7, CYBB,
HBQ1, GPAT4, CDC14A, RPL27A, TRIM66, FAM167B, SSBP3, NPDC1, TOP3B, TINCR, ATP2B3, SIRAL2, TMEM213, OR2F1, BZW2, IFNL1, SPICP3, SPEM3, TRAPPC5, OR7A5, GPR37, LY6G6F, MRGPRD, FAM236C, XAGE5,
LCE1B, NCOR1, PTPRE, PRSS37, TDO2, ATP6V1C1, PDE1B, CISD1, MSMO1, NCOA1, KRT10, TRMT10B, LIX1, SNX25, RBM12, TMPRSS4, GABRA6, NTN1, CENPC, SLC35F2, TCAP, KRT82, CTSG, KRTAP19-2, PRNP,
GPLD1, USH2A, HSBP1L1, UBLCP1, ARID1A, CIMIP4, CCL13, EMID1, UPF3B, NFAM1, OSGEP, FDPS, ZC3H12B, AKAP8L, ZC4H2, NDUFV2, MMP1, PNMA3, UPK1A, BOD1, PKNOX1, CSNK1A1L, TBCEL, LINC02854, OLFML1

Link: https://ncbi.nlm.nih.gov/gene/4617
